Organism: Homo sapiens
Source: CellMarker 2.0
Tissue: Myometrium
Condition: Cervical cancer

Marker genes (1):
- CD274 (CD274 molecule): reported as PD-L1; experiment (PMID 33087896)

Cell type: CD4+ T cell, Myometrium, Cervical cancer
Cell Ontology: CL:0000624
Papers: Baseline immunity and impact of chemotherapy on immune microenvironment in cervical cancer. British journal of cancer 2020 (PMID 33087896)
